Organism: Homo sapiens
Source: miEAA, miRPathDB GO Biological process mature

microRNAs (2):
hsa-miR-515-3p, hsa-miR-34c-5p

microRNA set: thrombin-activated receptor signaling pathway
